Set: inferior temporal gyrus, right, bank of the its
Species: Homo sapiens
Database: Harmonizome dataset Allen Brain Atlas Adult Human Brain Tissue Gene Expression Profiles
Set type: tissue
Association: gene-tissue associations by differential expression of gene across tissues
Measurement: gene expression by microarray

High expression (132):
CD244 ALPL CYP1A1 SLC22A10 RMI2 PSCA C3orf52 LYPD8 SPIN1 TWIST1 TNFRSF11A CHIT1 EXD1 CCL28 MGP ZNF628 P2RX5 WIPI2 CACNB3 FREM3 FOXRED2 GAS2L1 HTR3B NPPA PKD2L1
LCN15 PTPN9 ADM5 PLXNA1 C1QTNF4 PPP1R26 SPMIP2 PRTN3 FAM110C ATP6V0C TNFRSF4 TMEM132A VPS26B SNAI3-AS1 FAM171A2 MYO16 MAPK11 ARG1 LOC200726 TANGO6 NBAS CFAP157 CEP170B PYDC2 ARL10
NAT14 MET COA7 PCDHAC2 POLR3A KNCN GYPE NHLRC1 EPN1 SPRN EPB41L4B TLN2 DUSP5P1 MRPL28 PGAM5 SPATC1L ARL9 CERS6 MARK4 TMEM170B NICN1 NMT1 AP3M2 NUMBL OTUD5
NPM3 LRFN3 PAK1 TMEM198 PID1 LIPH LRFN2 TTC9B LRCOL1 OR2A5 KIF21B YWHAH-AS1 MNT NBL1 CYP46A1 GJD2 P2RY6 PFN3 ACACA SLC22A9 ENTPD6 KLHL23 SVOP UBQLNL PRKAR1B
SEMA4F GYPB GAS2L3 HRH2 ZNRF1 ISLR2 GRHL1 FKBP8 ACOT2 B4GALNT1 CDC6 GGA3 PPIAL4A MACIR DCDC2 BBLN RTL6 RAB35 VPS39 LINGO2 SAPCD2 CTSB GNB1 CLPB MON1A
FOXD4L3 NPTX2 LINC00689 BATF3 PUF60 C5orf34 IL1RAPL2

Low expression (258):
HSPA6, CENPQ, MTMR8, NLRP9, ESRRB, CD44, HLA-DOA, ODR4, ALX1, SERPINA1, HLA-DMA, CLIC6, MTFR1, LYAR, C19orf18, PSMB11, CCL25, TMEM37, EEF1A1P12, OSM, LINC01554, SMIM10, FAIM, APIP, ZNF224,
TPT1-AS1, SBSPON, CLK1, SNORD14E, OMA1, DST, TMEM87A, PTX3, ARL13B, CD93, CYP20A1, PLEKHG4, ZNF646, CASP2, PTPN12, PIP, OLFML3, SYNE3, CCR5, ANG, MAPKAPK2, OR5H1, HSPC081, HLA-DPB1, MCM9,
SNHG5, KIAA1143, HLA-DOB, RCOR3, H2AC7, NPM1, ZNF107, LINC01002, MS4A7, TRIM62, HLA-DRA, FKTN, SLC4A5, LOC341378, C9orf85, TPRKB, AQP1, ITGB2, RELT, ZNF561, FAM114A1, FHIP2B, IGFL3, ZIC1, RASL12,
LOC646999, MYL12A, OFD1, CCDC15, CERS2, C11orf16, RPL6, SOS2, ZCCHC9, PRRX1, PRSS36, CCDC141, STYXL2, TAGAP, PRIM2, SLC9B1P1, DRAM2, DKFZP434F142, NET1, TOGARAM2, LRRC17, IL20RB, COLEC12, HLA-DPA1, PDCL,
HLA-DQA1, ARHGAP19, GPX5, USP3, HHIP-AS1, CD74, MCM5, KTN1, ARHGAP45, CD300A, NKX2-2, LARP7, CCDC17, ANKRD36BP1, TMBIM4, CROCCP3, NOC3L, SYK, NHERF2, ZNF28, HOMEZ, TMEM150A, HLA-DRB1, SGCE, PLA1A,
FOXR1, RCL1, CWF19L2, ACP5, ZNF496, LIMA1, NBPF3, PARVG, GDF15, ST18, CMC4, KRTAP10-1, MAS1L, BTN3A1, LRP6, CNTLN, TREML1, SERPINB6, S100A3, ZBTB1, KRTAP9-2, RPL24, HLA-K, PANX3, HESX1,
ANP32B, POC1B, COTL1, FAM107B, DNHD1, CCDC9B, EEF1B2, ANGPT1, MS4A4A, DDX11, CD19, RPL23AP82, PDPN, GMPR, SPPL2C, CLN5, BAZ2B, ZP1, ADGRG5, NAA25, HOXB4, FOXN2, EXOC3L2, NCR2, SLC16A5,
IRF2BP2, STX18, EGFL8, TRGV5, OR5A1, NIPBL, IKZF2, POLA1, CARINH, MYMK, HNRNPA1L2, LOC100130938, USP54, LOC284648, EMC2, KRTAP9-4, VEZF1, IL15RA, ZNF708, INPP1, TDRD3, ENTPD5, BCLAF3, HLA-DMB, PPBP,
CHD1L, C19orf38, PPP1R3B, SLC25A13, OR2A1, IGF2BP1, WASHC5, OR5V1, HNF1A-AS1, PXN, FAM221A, HNRNPF, DPF2, OR2T6, WASHC4, PGGHG, RFC1, RPGR, ANKRD44, PGPEP1, AK2, SBDSP1, REEP3, TIPARP, NOTCH3,
BLZF1, SFRP4, ZSCAN20, CYTL1, ROCK1, MMP9, LRIG2, RPS6KB2, LOC647030, MTND4P12, ECEL1, TASL, LINC00626, COL6A3, CHST6, NT5DC1, CAVIN1, RBM28, B2M, CTNNA3, ANP32BP1, COL4A3, H1-6, LIN28A, LOC286359,
TRAM1, JCHAIN, CD48, KRTAP10-5, EQTN, RWDD4, ANKRD18A, TMCC3
